Organism: Mus musculus
Source: MSigDB 2026.2.Mm, Mammalian Phenotype Ontology

Members (5):
Oxtr, Grin1, Gnal, Peg3, Adcyap1

Gene set: MP_ABSENT_MATERNAL_CROUCHING
females do not assume a position over young that facilitates suckling behavior
Exact source: MP:0009326
